congenital amegakaryocytic thrombocytopenia
Rattus norvegicus, Rat Genome Database disease ontology annotations

A thrombocytopenia that is characterized by a severe reduction in megakaryocyte and platelet numbers.

Identifier: DOID:0090118
Synonyms: CAMT; congenital amegakaryocytic thrombocytopenic purpura
Parent terms: is a autosomal recessive disease; is a physical disorder; is a thrombocytopenia
Child terms with annotated genes: congenital amegakaryocytic thrombocytopenia 2 (1); congenital amegakaryocytic thrombocytopenia 1 (1)
Evidence codes: ISO sequence orthology; ISS sequence or structural similarity

Genes annotated directly (1):
- Mpl (MPL proto-oncogene, thrombopoietin receptor): ISO from CTD; ISO from ClinVar PMID:10971406; ISS from MouseDO

Further genes annotated to more specific terms (1):
Thpol1
